glutamate-tRNA ligase activity (GO:0004818)
Homo sapiens, miEAA, GO Annotations indirect mature

microRNAs (16):
hsa-miR-1208, hsa-miR-140-3p, hsa-miR-155-5p, hsa-miR-16-5p, hsa-miR-17-5p, hsa-miR-181a-2-3p, hsa-miR-193b-3p, hsa-miR-218-5p, hsa-miR-32-5p, hsa-miR-320a-3p, hsa-miR-331-3p, hsa-miR-4423-3p, hsa-miR-5092, hsa-miR-6509-3p, hsa-miR-92a-3p, hsa-miR-92b-3p
